# ATMIN (ATM interactor)

Organism: Homo sapiens
Source: ChEA3 tissue library, endocrine glands
Content: genes co-expressed with the factor in samples of this tissue

Co-expressed genes (300):
MAN1A2 LRP3 RASA2 UBE2F-SCLY ZFX DYNC1I2 EIF4EBP2 RP11-797H7.1 COX4I1P2 HSPB2 ARHGEF28 HSPB2-C11orf52 DAOA VWA2 MDGA1 MTHFD2P2 CYP51A1P1 FAM47B TPK1 ARF1P2 SLC7A10 SPATA2L TCF7L2 GLIPR1L2 EEF1GP7
HERPUD2 NDNF SLC6A4 RP11-613F7.1 EEF1GP3 PHACTR3 JTB RP11-111F16.2 PAOX H3P36 CYP2R1 GAPDHP62 MTCO2P2 RP11-57C19.2 SH2D3C RPS12P26 AGPAT3 CUL9 CCT8P1 ST13P15 DYNC2H1 ZNF670-ZNF695 RP4-803A2.1 STMN3 GOLGA6L1
MTCL1 HHIPL1 FOLH1 KIRREL3 TMPRSS7 TIMM10B RP1-228H13.1 RPS27P29 LYRM9 ZNF879 TPGS1 ANAPC13 MTND5P9 IRGM RP11-9D8.1 ZNF180 CEP78 KDM4A C9orf72 ALOX15 CMPK2 ZZEF1 ANKEF1 SPNS2 SLC45A3
SNX19 DAPK1 STX5 MTND2P16 SPATA31C1 CADPS CTF1 RHBDD1 CFAP20DC LDHAL6A RABAC1 RP3-403A15.5 SPTSSA CCDC196 AGTPBP1 AMZ2 DNM2 TUSC3 DENND2A ARID2 SLC30A3 HSPE1P10 ZBP1 CCT8 SNCAIP
ZNF366 QNG1 APOF CA6 TCERG1 LTO1 REEP6 SLC30A6 SIRPB2 CCSER2 PGM2L1 CYB5R4 AL354822.1 ATL3 GTF2IP4 PAQR7 TP53INP2 SYT16 SPG11 AC092933.4 LRRTM1 VPS52 PLS1 POMGNT1 TMED8
ITK DSN1 GTPBP3 ZNF114 SMIM11 RPS4XP17 TAOK3 EIF4G3 TXNDC5 CDK19 PAK3 SCN3B PODNL1 RAB42 DNAJC18 REEP2 POLR2J4 NBPF3 MAP3K10 PRPSAP1 FSD1L RP11-294O2.1 KDM2B URM1 PPFIBP1
EVC PPP1R13L RP11-544A12.5 DENND6A SOCS7 MLKL KHNYN TPRG1 NCOA6 IGHVII-44-3 GNE PLEK2 TIGAR PRELP RPL21P8 SSPOP C6orf89 SDR42E1 METTL25B WNT9B NRN1L NUCKS1 GTF2I POU6F1 ZNF826P
SIDT1 FER1L6 RP4-701O16.5 MAS1 RPL23AP74 RAB3IP GALNT9 UGGT2 TMC7 JHY SLC9A7 CAMKK1 PITPNM3 RP11-7D5.2 PDE6A BAIAP2L1 KDM3B ITIH5 ZFP14 PUS3 DCAF16 BLTP3B ATXN10 ZNF606 TAF3
TMX4 TRIM14 RTBDN ANKRD29 RPP38 NAGPA CMSS1 TMA16 TEP1 AP2S1 ARF1 TRIM7 BMPR2 GFUS RP5-961K14.2 CTC-543D15.1 RRP1 B3GALNT2 NPM1P34 RAD51D ADGRF2P SMAD9 POGLUT3 ZNF532 SSH2
ZDHHC15 GCFC2 RPL21P135 STAT3 GNL3L GID4 AP1G1 ELF2 PPIL6 HOOK2 NDUFB6 EIF4B NPC1L1 EXOSC2 DMBX1 RAB37 IRF4 SETD4 SHISAL2A FAIM PRR14L DLG1 FOCAD YME1L1 MAN1B1
UBXN4 TACC1 ABCB7 ZBTB7A MPRIP TMEM248 SPECC1L STIM2 GIPC2 BMPR1A EDA GDF5-AS1 INTS10 ZFYVE9 TOLLIP DENND1A WDR55 RCSD1 SUMF2 ZNF41 UBE2V1 TRIM46 SIPA1L3 KCNA7 FBXW2
ACOT13 NUP42 CYP20A1 NOL12 PREX2 CTNNA1 FYTTD1 TMX1 CRCP KRR1 AP2A2 TOP2B KCNV1 LLPH RP11-726G1.1 ABR PDCD6IP SNX14 PAFAH1B1 PEX16 NCMAP RABL2B RP11-467J12.4 ABCA17P PRSS27
